Organism: Homo sapiens
Source: LncTarD

Negatively regulated targets (1):
- MIR874 (microRNA 874): Lung cancer, sponse, cell proliferation;cell invasion;cell metastasis;apoptosis process; PMID 30417217

Regulator (lncRNA or gene): XLOC-00846
